Set: slit2
Organism: Homo sapiens
Source: Harmonizome dataset GeneRIF Biological Term Annotations
Set type: biological term
Association: gene-biological term associations from literature-supported statements describing functions of genes
Measurement: association by literature curation
slit homolog 2 (Drosophila).  (NCBI Entrez Gene Database, 9353)

Genes (14):
- ROBO1 (roundabout guidance receptor 1)
- IGFBP7 (insulin like growth factor binding protein 7)
- GSK3B (glycogen synthase kinase 3 beta)
- RAC1 (Rac family small GTPase 1)
- MAL (mal, T cell differentiation protein (MAL blood group))
- SLIT2 (slit guidance ligand 2)
- NEUROD1 (neuronal differentiation 1)
- SLIT1 (slit guidance ligand 1)
- AKT1 (AKT serine/threonine kinase 1)
- WIF1 (Wnt inhibitory factor 1)
- HDAC5 (histone deacetylase 5)
- RASSF1 (Ras association domain family member 1)
- ROBO4 (roundabout guidance receptor 4)
- FGF2 (fibroblast growth factor 2)
